# GO0005903 brush border

Organism: Mus musculus
Source: miEAA, miRWalk GO mature

microRNAs (12):
- mmu-let-7b-5p
- mmu-miR-122-5p
- mmu-miR-124-3p
- mmu-miR-15a-5p
- mmu-miR-19b-3p
- mmu-miR-26a-5p
- mmu-miR-301b-3p
- mmu-miR-34b-5p
- mmu-miR-425-5p
- mmu-miR-541-5p
- mmu-miR-758-3p
- mmu-miR-9-5p
